Organism: Danio rerio
Source: Alliance of Genome Resources curated wild-type expression
Aspect: zebrafish anatomy

Genes expressed here (4):
- gon4la (gon-4 like a): (Adult, RNA in situ) PMID:41935090
- lepr (leptin receptor): (Adult, immunohistochemistry) PMID:28477448
- rpl23a (ribosomal protein L23a): (Adult, RNA in situ) PMID:23697888
- rpl36a (ribosomal protein L36A): (Adult, RNA in situ) PMID:23697888

Structure: intestinal epithelial cell
An epithelial cell of the intestine.
Identifier: ZFA:0009399
Parent terms: is a endo-epithelial cell; part of intestine
